Organism: Homo sapiens
Source: Probes & Drugs

Targets (7):
- ALDH1A1 (aldehyde dehydrogenase 1 family member A1): biochemical pActivity 4.5
- HPGD (15-hydroxyprostaglandin dehydrogenase): biochemical pActivity 4.5
- HSD17B10 (hydroxysteroid 17-beta dehydrogenase 10): biochemical pActivity 4.65
- HTT (huntingtin): biochemical pActivity 4.9
- KDM4E (lysine demethylase 4E): biochemical pActivity 4.6
- PHKA2 (phosphorylase kinase regulatory subunit alpha 2): biochemical pActivity 4.6
- RORC (RAR related orphan receptor C): biochemical pActivity 5.52

Compound: WL-180607
